GO term: aspartic endopeptidase activity, intramembrane cleaving
Species: Drosophila melanogaster
Database: Gene Ontology annotations
Description: Catalysis of the hydrolysis of nonterminal peptide bonds in a polypeptide chain, occurring within a membrane.
Identifier: GO:0042500
Parent terms: is a aspartic-type endopeptidase activity
Aspect: molecular function
Evidence codes: IBA biological aspect of ancestor; IDA direct assay; IEA electronic annotation; IMP mutant phenotype

Genes annotated directly (3):
- Psn (Presenilin): enables, IDA PMID:11030342; IEA
- Spp (Signal peptide peptidase): enables, IDA PMID:15716490; IDA PMID:17517891; IMP (has input crb) PMID:20189678; IEA; 1 more
- SppL (Signal peptide peptidase-like): enables, IDA PMID:17517891; IEA; IBA

Complexes and other annotated entities (1):
- Gamma-secretase complex: enables, IDA PMID:12660785
